positive regulation of dopamine uptake involved in synaptic transmission
Mus musculus, Gene Ontology annotations

Any process that activates or increases the frequency, rate or extent of the directed movement of dopamine into a cell.

Identifier: GO:0051586
Synonyms: positive regulation of dopamine import involved in synaptic transmission; up regulation of dopamine uptake involved in synaptic transmission; up-regulation of dopamine uptake involved in synaptic transmission; upregulation of dopamine uptake involved in synaptic transmission
Parent terms: is a positive regulation of neurotransmitter uptake; is a regulation of dopamine uptake involved in synaptic transmission
Regulates: positively regulates dopamine uptake involved in synaptic transmission
Aspect: biological process
Evidence codes: IDA direct assay; IEA electronic annotation; IMP mutant phenotype; ISO sequence orthology

Genes annotated directly (3):
- Nat8l (N-acetyltransferase 8-like): involved in, IDA PMID:19014384
- Drd2 (dopamine receptor D2): acts upstream of or within, IMP (positively regulates dopamine uptake involved in synaptic transmission) PMID:9886065
- Rab3b (RAB3B, member RAS oncogene family): involved in, IEA; ISO
